# hsa-miR-4449

Organism: Homo sapiens
Source: DIANA-TarBase v9

Targets supported by PAR-CLIP (25):
ANKRD50 ARF6 ASXL2 ATF7IP AUP1 BRAF C6orf120 CAPRIN1 CUL1 ETS2 FBXW2 GPATCH8 INTS14 JAK3 KIAA0232 MAML1 MICALL1 MMUT NDUFA8 RXRB TENT5C TRIB1 UBE2Q2 VPS29 ZNF462
